Phenotype: Strabismus
Organism: Homo sapiens
Source: Human Phenotype Ontology gene annotations (part 2 of 4)
A misalignment of the eyes so that the visual axes deviate from bifoveal fixation. The classification of strabismus may be based on a number of features including the relative position of the eyes, whether the deviation is latent or manifest, intermittent or constant, concomitant or otherwise and according to the age of onset and the relevance of any associated refractive error.
Identifier: HP:0000486
Synonyms: Cross-eyed; Squint; Squint eyes
Parent terms: is a Abnormal conjugate eye movement
Child terms with annotated genes: Monocular strabismus (1); Esodeviation (254); Exodeviation (154); Incomitant strabismus (29); Hyperdeviation (4); Hypodeviation (3); Heterophoria (13); Heterotropia (304)

Genes with this phenotype in their diseases, continued:
- EOGT: Adams-Oliver syndrome (ORPHA:974, frequent)
- EP300: Menke-Hennekam Syndrome 2 (OMIM:618333, 1/2); Rubinstein-Taybi syndrome due to EP300 haploinsufficiency (OMIM:613684, 7/11); Rubinstein-Taybi syndrome due to EP300 haploinsufficiency (ORPHA:353284, occasional); 1 more
- ERCC1: Cockayne syndrome type 2 (ORPHA:90322, occasional)
- ERCC2: trichothiodystrophy 1, photosensitive (OMIM:601675); Trichothiodystrophy (ORPHA:33364, occasional); Xeroderma pigmentosum (ORPHA:910, frequent)
- ERCC3: Trichothiodystrophy (ORPHA:33364, occasional); Xeroderma pigmentosum (ORPHA:910, frequent)
- ERCC4: Fanconi anemia (ORPHA:84, occasional); Cockayne syndrome type 1 (ORPHA:90321, occasional); Xeroderma pigmentosum (ORPHA:910, frequent)
- ERCC5: Xeroderma pigmentosum (ORPHA:910, frequent)
- ERCC6 (ERCC excision repair 6, chromatin remodeling factor): Cockayne syndrome type 2 (OMIM:133540); Cockayne syndrome type 3 (ORPHA:90324, occasional); Cockayne syndrome type 1 (ORPHA:90321, occasional); 2 more
- ERCC8 (ERCC excision repair 8, CSA ubiquitin ligase complex subunit): Cockayne syndrome type 1 (OMIM:216400); Cockayne syndrome type 3 (ORPHA:90324, occasional); Cockayne syndrome type 1 (ORPHA:90321, occasional); 1 more
- ERI1: Hoxha-Aliu syndrome (OMIM:620662, 1/1)
- ERLIN2: spastic paraplegia 18b, autosomal recessive (OMIM:611225)
- ERMARD (ER membrane associated RNA degradation): 6q terminal deletion syndrome (ORPHA:75857, very frequent); periventricular nodular heterotopia 6 (OMIM:615544, 1/1)
- EVC: Ellis-Van Creveld syndrome (ORPHA:289, frequent)
- EVC2: Ellis-Van Creveld syndrome (ORPHA:289, frequent)
- EXOSC1: pontocerebellar hypoplasia, type 1F (OMIM:619304, 1/1)
- EXOSC2: retinitis pigmentosa-hearing loss-premature aging-short stature-facial dysmorphism syndrome (OMIM:617763, 1/3)
- EXOSC3: Pontocerebellar hypoplasia type 1 (ORPHA:2254, occasional); pontocerebellar hypoplasia type 1B (OMIM:614678)
- EXOSC5: cerebellar ataxia, brain abnormalities, and cardiac conduction defects (OMIM:619576, 1/3)
- EXOSC8: Pontocerebellar hypoplasia type 1 (ORPHA:2254, occasional)
- EXOSC9 (exosome component 9): Pontocerebellar hypoplasia type 1 (ORPHA:2254, occasional)
- EXT2: seizures-scoliosis-macrocephaly syndrome (OMIM:616682, 2/4); Potocki-Shaffer syndrome (ORPHA:52022, frequent)
- EZH2: Weaver syndrome (OMIM:277590)
- FA2H: Fatty acid hydroxylase-associated neurodegeneration (ORPHA:329308, occasional); hereditary spastic paraplegia 35 (OMIM:612319)
- FAAP100: Fanconi anemia (ORPHA:84, occasional)
- FAM149B1: Joubert syndrome 36 (OMIM:618763, 4/4)
- FAM50A: Armfield syndrome (OMIM:300261, occasional)
- FANCA: Fanconi anemia (ORPHA:84, occasional); Fanconi anemia complementation group A (OMIM:227650)
- FANCB: Fanconi anemia (ORPHA:84, occasional)
- FANCC (FA complementation group C): Fanconi anemia (ORPHA:84, occasional); Fanconi anemia complementation group C (OMIM:227645)
- FANCD2: Fanconi anemia (ORPHA:84, occasional); Fanconi anemia complementation group D2 (OMIM:227646, 1/29)
- FANCE: Fanconi anemia (ORPHA:84, occasional); Fanconi anemia complementation group E (OMIM:600901)
- FANCF: Fanconi anemia (ORPHA:84, occasional)
- FANCG: Fanconi anemia (ORPHA:84, occasional)
- FANCI: Fanconi anemia (ORPHA:84, occasional)
- FANCL: Fanconi anemia (ORPHA:84, occasional)
- FANCM: Fanconi anemia (ORPHA:84, occasional)
- FARS2: Autosomal recessive spastic paraplegia type 77 (ORPHA:466722, occasional)
- FBLN5: Autosomal dominant cutis laxa (ORPHA:90348, occasional)
- FBN1: Marfan syndrome (OMIM:154700, 110/573); Stiff skin syndrome (ORPHA:2833, occasional); Shprintzen-Goldberg syndrome (ORPHA:2462, frequent); 1 more
- FBXL3: intellectual disability, short stature, facial anomalies, and joint dislocations (OMIM:606220, 2/8)
- FBXL4 (F-box and leucine rich repeat protein 4): mitochondrial DNA depletion syndrome 13 (OMIM:615471, 11/52)
- FBXO11 (F-box protein 11): intellectual developmental disorder with dysmorphic facies and behavioral abnormalities (OMIM:618089, 8/8)
- FBXO22: Tayoun-Maawali syndrome (OMIM:621184, 1/13)
- FBXO28: developmental and epileptic encephalopathy 100 (OMIM:619777, 1/1)
- FBXW11: neurodevelopmental, jaw, eye, and digital syndrome (OMIM:618914, 1/7)
- FBXW7 (F-box and WD repeat domain containing 7): developmental delay, hypotonia, and impaired language (OMIM:620012, 5/35)
- FCSK (fucose kinase): congenital disorder of glycosylation with defective fucosylation 2 (OMIM:618324, 1/2)
- FDXR: multiple mitochondrial dysfunctions syndrome 9B (OMIM:620887, 4/4)
- FGD1: Aarskog-Scott syndrome, X-linked (OMIM:305400); Aarskog-Scott syndrome (ORPHA:915, occasional)
- FGF14: Spinocerebellar ataxia type 27A (ORPHA:98764, occasional); spinocerebellar ataxia 27A (OMIM:193003)
- FGF3: Deafness with labyrinthine aplasia, microtia, and microdontia (ORPHA:90024, occasional)
- FGF8: Microform holoprosencephaly (ORPHA:280200, occasional)
- FGFR1 (fibroblast growth factor receptor 1): Septo-optic dysplasia spectrum (ORPHA:3157, frequent); Microform holoprosencephaly (ORPHA:280200, occasional); Pfeiffer syndrome (OMIM:101600)
- FGFR2: Saethre-Chotzen syndrome (ORPHA:794, frequent); Crouzon syndrome (OMIM:123500); Apert syndrome (ORPHA:87, frequent); 5 more
- FGFR3: Saethre-Chotzen syndrome (ORPHA:794, frequent); Crouzon syndrome-acanthosis nigricans syndrome (ORPHA:93262, frequent); Muenke syndrome (OMIM:602849, 31/69)
- FGFRL1: Wolf-Hirschhorn syndrome (OMIM:194190, frequent)
- FIBP: tall stature-intellectual disability-renal anomalies syndrome (OMIM:617107); Tall stature-intellectual disability-renal anomalies syndrome (ORPHA:500095, occasional)
- FIG4: Bilateral parasagittal parieto-occipital polymicrogyria (ORPHA:208441, occasional)
- FKBP6: Williams syndrome (ORPHA:904, frequent)
- FKRP: Muscle-eye-brain disease (ORPHA:588, very frequent); Congenital muscular dystrophy with intellectual disability (ORPHA:370968, occasional); Congenital muscular dystrophy with cerebellar involvement (ORPHA:370959, occasional)
- FKTN: Muscle-eye-brain disease (ORPHA:588, very frequent); muscular dystrophy-dystroglycanopathy (congenital with brain and eye anomalies), type A, 4 (OMIM:253800)
- FLI1: Jacobsen syndrome (ORPHA:2308, frequent)
- FLNA: Melnick-Needles syndrome (OMIM:309350); heterotopia, periventricular, X-linked dominant (OMIM:300049, 2/11)
- FMR1: Fragile X syndrome (ORPHA:908, occasional)
- FN1: Spondylometaphyseal dysplasia, 'corner fracture' type (ORPHA:93315, very rare)
- FOXC1: Peters anomaly (ORPHA:708, very rare); Isolated aniridia (ORPHA:250923, frequent)
- FOXE3: Peters anomaly (ORPHA:708, very rare)
- FOXH1 (forkhead box H1): Microform holoprosencephaly (ORPHA:280200, occasional)
- FOXL2: blepharophimosis, ptosis, and epicanthus inversus syndrome (OMIM:110100); Blepharophimosis-ptosis-epicanthus inversus syndrome plus (ORPHA:572333, occasional)
- FOXP1: intellectual disability-severe speech delay-mild dysmorphism syndrome (OMIM:613670, 1/3); FOXP1 Syndrome (ORPHA:391372, frequent)
- FOXRED1: Isolated complex I deficiency (ORPHA:2609, very frequent)
- FRMD4A: Severe intellectual disability-corpus callosum agenesis-facial dysmorphism-cerebellar ataxia syndrome (ORPHA:466688, frequent); severe intellectual disability-corpus callosum agenesis-facial dysmorphism-cerebellar ataxia syndrome (OMIM:616819)
- FRMD5: neurodevelopmental disorder with eye movement abnormalities and ataxia (OMIM:620094, 1/8)
- FRMPD4: intellectual developmental disorder, X-linked 104 (OMIM:300983, 3/7)
- FZD2: Autosomal dominant Robinow syndrome (ORPHA:3107, occasional)
- FZD4: Persistent hyperplastic primary vitreous (ORPHA:91495, occasional); Retinopathy of prematurity (ORPHA:90050, occasional)
- FZD5: microphthalmia/coloboma 11 (OMIM:620731, 2/25)
- GABRD: 1p36 deletion syndrome (ORPHA:1606, frequent)
- GAN: giant axonal neuropathy 1 (OMIM:256850, 1/1)
- GAS1: Microform holoprosencephaly (ORPHA:280200, occasional)
- GATA1: Diamond-Blackfan anemia (ORPHA:124, very rare)
- GATA4: 8p23.1 microdeletion syndrome (ORPHA:251071, occasional)
- GATAD2B: severe intellectual disability-poor language-strabismus-grimacing face-long fingers syndrome (OMIM:615074, 4/4); Severe intellectual disability-poor language-strabismus-grimacing face-long fingers syndrome (ORPHA:363686, frequent)
- GBA1: Gaucher disease type 3 (ORPHA:77261, very frequent); Gaucher disease type 2 (ORPHA:77260, very frequent); Gaucher disease-ophthalmoplegia-cardiovascular calcification syndrome (ORPHA:2072, occasional); 4 more
- GDF5: Proximal symphalangism (ORPHA:3250, occasional)
- GFPT1: congenital myasthenic syndrome 4C (OMIM:608931)
- GGCX: Pseudoxanthoma elasticum-like skin manifestations with retinitis pigmentosa (ORPHA:436274, very frequent)
- GGT1: Gamma-glutamyl transpeptidase deficiency (ORPHA:33573, occasional); gamma-glutamyl transpeptidase deficiency (OMIM:231950, very rare)
- GJA1: Oculodentodigital dysplasia (ORPHA:2710, occasional)
- GJA5: chromosome 1q21.1 deletion syndrome (OMIM:612474, 2/21)
- GJA8: chromosome 1q21.1 deletion syndrome (OMIM:612474, 2/21)
- GJB6: Clouston syndrome (OMIM:129500)
- GJC2: hereditary spastic paraplegia 44 (OMIM:613206, 2/3); Autosomal recessive spastic paraplegia type 44 (ORPHA:320401, very frequent)
- GK: inborn glycerol kinase deficiency (OMIM:307030)
- GLI1: Ellis-Van Creveld syndrome (ORPHA:289, frequent)
- GLI2: Microform holoprosencephaly (ORPHA:280200, occasional)
- GLRX5 (glutaredoxin 5): spasticity-ataxia-gait anomalies syndrome (OMIM:616859)
- GMNN (geminin DNA replication inhibitor): Meier-Gorlin syndrome 6 (OMIM:616835)
- GMPPA: alacrima, achalasia, and impaired intellectual development syndrome (OMIM:615510, 3/11)
- GMPPB: Muscle-eye-brain disease (ORPHA:588, very frequent); Congenital muscular dystrophy with intellectual disability (ORPHA:370968, occasional); Congenital muscular dystrophy with cerebellar involvement (ORPHA:370959, occasional); 1 more
- GNAO1: Early infantile developmental and epileptic encephalopathy (ORPHA:1934, very rare)
- GNAQ: Sturge-Weber syndrome (ORPHA:3205, frequent)
- GNAS: Pseudohypoparathyroidism type 1A (ORPHA:79443, occasional)
- GNB1: intellectual developmental disorder, autosomal dominant 42 (OMIM:616973, 4/13); Global developmental delay-neuro-ophthalmological abnormalities-seizures-intellectual disability syndrome (ORPHA:488613, occasional)
- GOLGA2: developmental delay with hypotonia, myopathy, and brain abnormalities (OMIM:620240, 1/1)
- GON4L: Li-Takada-Miyake syndrome (OMIM:621212, 2/2)
- GP1BB: 22q11.2 deletion syndrome (ORPHA:567, occasional)
- GPC4: Keipert syndrome (OMIM:301026, 2/10)
- GPR143: X-linked recessive ocular albinism (ORPHA:54, frequent)
- GPR179: congenital stationary night blindness 1E (OMIM:614565, 2/7)
- GRIA4: neurodevelopmental disorder with or without seizures and gait abnormalities (OMIM:617864, 1/5)
- GRIK2: neurodevelopmental disorder with impaired language and ataxia and with or without seizures (OMIM:619580, 1/11)
- GRIN1 (glutamate ionotropic receptor NMDA type subunit 1): neurodevelopmental disorder with or without hyperkinetic movements and seizures, autosomal recessive (OMIM:617820, 1/2); Early infantile developmental and epileptic encephalopathy (ORPHA:1934, very rare)
- GRK1: Oguchi disease (ORPHA:75382, very rare)
- GRM1 (glutamate metabotropic receptor 1): autosomal recessive spinocerebellar ataxia 13 (OMIM:614831, 1/1)
- GRM7: Early infantile developmental and epileptic encephalopathy (ORPHA:1934, very rare)
- GTF2E2: Trichothiodystrophy (ORPHA:33364, occasional)
- GTF2H5: Trichothiodystrophy (ORPHA:33364, occasional)
- GTF2I: Williams syndrome (ORPHA:904, frequent)
- GTF2IRD1: Williams syndrome (ORPHA:904, frequent)
- GTF2IRD2: Williams syndrome (ORPHA:904, frequent)
- GTPBP1: neurodevelopmental disorder with characteristic facial and ectodermal features and tetraparesis 1 (OMIM:620888, 2/2)
- GTPBP2: Jaberi-Elahi syndrome (OMIM:617988, 6/13)
- H1-4: Rahman syndrome (OMIM:617537, 1/5)
- H3-3A: Bryant-Li-Bhoj neurodevelopmental syndrome 1 (OMIM:619720, 7/33)
- H4C3: Tessadori-van Haaften neurodevelopmental syndrome 1 (OMIM:619758, 1/3)
- H4C5: Tessadori-Van Haaften neurodevelopmental syndrome 3 (OMIM:619950, 2/17)
- H4C9: Tessadori-Van Haaften neurodevelopmental syndrome 4 (OMIM:619951, 3/6)
- HACE1: spastic paraplegia-severe developmental delay-epilepsy syndrome (OMIM:616756)
- HDAC8: Cornelia de Lange syndrome (ORPHA:199, occasional)
- HEATR3 (HEAT repeat containing 3): Diamond-Blackfan anemia (ORPHA:124, very rare)
- HECW2: neurodevelopmental disorder with hypotonia, seizures, and absent language (OMIM:617268, 3/7)
- HERC2: Prader-Willi syndrome (OMIM:176270); developmental delay with autism spectrum disorder and gait instability (OMIM:615516)
- HESX1: Septo-optic dysplasia spectrum (ORPHA:3157, frequent)
- HHAT: Chondrodysplasia-difference of sex development syndrome (ORPHA:1422, frequent)
- HIBCH: Neurodegeneration due to 3-hydroxyisobutyryl-CoA hydrolase deficiency (ORPHA:88639, frequent); 3-hydroxyisobutyryl-CoA hydrolase deficiency (OMIM:250620)
- HID1: developmental and epileptic encephalopathy 105 with hypopituitarism (OMIM:619983, 1/7)
- HIRA: 22q11.2 deletion syndrome (ORPHA:567, occasional)
- HIVEP2 (HIVEP zinc finger 2): intellectual developmental disorder, autosomal dominant 43 (OMIM:616977, 3/6)
- HK1: neurodevelopmental disorder with visual defects and brain anomalies (OMIM:618547, 2/7)
- HNRNPH1: neurodevelopmental disorder with craniofacial dysmorphism and skeletal defects (OMIM:620083, 4/7)
- HNRNPR (heterogeneous nuclear ribonucleoprotein R): neurodevelopmental disorder with dysmorphic facies and skeletal and brain abnormalities (OMIM:620073, 3/4)
- HNRNPU (heterogeneous nuclear ribonucleoprotein U): 1q44 microdeletion syndrome (ORPHA:238769, frequent)
- HOXA13: Hand-foot-genital syndrome (ORPHA:2438, occasional)
- HPS5: Hermansky-Pudlak syndrome 5 (OMIM:614074, 1/4)
- HPS6: Hermansky-Pudlak syndrome 6 (OMIM:614075, 1/4)
- HRAS: Costello syndrome (ORPHA:3071, frequent); Costello syndrome (OMIM:218040)
- HSD17B4: d-bifunctional protein deficiency (OMIM:261515, 40/73)
- HSPD1: leukodystrophy, hypomyelinating, 4 (OMIM:612233, 10/10)
- HSPG2: 1p36 deletion syndrome (ORPHA:1606, frequent); Schwartz-Jampel syndrome (ORPHA:800, frequent)
- HUWE1: intellectual developmental disorder, X-linked, syndromic, Turner type (OMIM:309590, 13/21)
- HYLS1: Isolated Joubert syndrome (ORPHA:475, occasional)
- IARS2: cataract-growth hormone deficiency-sensory neuropathy-sensorineural hearing loss-skeletal dysplasia syndrome (OMIM:616007)
- IDH3A: retinitis pigmentosa 90 (OMIM:619007, 1/7)
- IFT140: Cranioectodermal dysplasia 5 (OMIM:621180, 2/5)
- IFT172: Bardet-Biedl syndrome (ORPHA:110, occasional)
- IFT27: Bardet-Biedl syndrome (ORPHA:110, occasional)
- IFT54 (intraflagellar transport 54): Senior-Loken syndrome 9 (OMIM:616629, 1/8)
- IFT74 (intraflagellar transport 74): Bardet-Biedl syndrome (ORPHA:110, occasional); Isolated Joubert syndrome (ORPHA:475, occasional)
- IGF1R: growth delay due to insulin-like growth factor I resistance (OMIM:270450)
- IKBKG: Incontinentia pigmenti (ORPHA:464, occasional); incontinentia pigmenti (OMIM:308300, 6/11)
- IL1RAPL1: intellectual developmental disorder, X-linked 21 (OMIM:300143, 2/5)
- INPP4A: neurodevelopmental disorder with growth impairment, quadriparesis, and poor or absent speech (OMIM:621354, 1/1)
- INPP5E: Joubert syndrome with ocular anomaly (ORPHA:220493, occasional); Joubert syndrome 1 (OMIM:213300, 1/1); Joubert syndrome with hepatic defect (ORPHA:1454, occasional); 1 more
- INPP5K (inositol polyphosphate-5-phosphatase K): muscular dystrophy, congenital, with cataracts and impaired intellectual development (OMIM:617404)
- INTS1: neurodevelopmental disorder with cataracts, poor growth, and dysmorphic facies (OMIM:618571, 1/5)
- INTS11 (integrator complex subunit 11): neurodevelopmental disorder with motor and language delay, ocular defects, and brain abnormalities (OMIM:620428, 1/1)
- IQSEC2: intellectual developmental disorder, X-linked 1 (OMIM:309530); Severe intellectual disability-progressive postnatal microcephaly-midline stereotypic hand movements syndrome (ORPHA:397933, occasional)
- ISCA1: multiple mitochondrial dysfunctions syndrome 5 (OMIM:617613, 1/2)
- ITPR1: spinocerebellar ataxia type 29 (OMIM:117360, 3/3)
- JAG1 (jagged canonical Notch ligand 1): Alagille syndrome due to a JAG1 point mutation (OMIM:118450)
- JKAMP: neurodevelopmental disorder with seizures and impaired intellectual and language development (OMIM:621533, 3/3)
- JMJD1C: 22q11.2 deletion syndrome (ORPHA:567, occasional)
- KANSL1: Koolen-de Vries syndrome (OMIM:610443, 10/22)
- KAT5: neurodevelopmental disorder with dysmorphic facies, sleep disturbance, and brain abnormalities (OMIM:619103, 1/3)
- KAT6A: KAT6-related intellectual disability-craniofacial anomalies-cardiac defects syndrome (ORPHA:457193, frequent); autosomal dominant intellectual disability-craniofacial anomalies-cardiac defects syndrome (OMIM:616268, 4/8)
- KATNIP: Isolated Joubert syndrome (ORPHA:475, occasional)
- KCNA1: Early infantile developmental and epileptic encephalopathy (ORPHA:1934, very rare)
- KCNAB2: 1p36 deletion syndrome (ORPHA:1606, frequent)
- KCNE5: Alport syndrome-intellectual disability-midface hypoplasia-elliptocytosis syndrome (ORPHA:86818, occasional)
- KCNJ13: Leber congenital amaurosis 16 (OMIM:614186, 1/3)
- KCNMA1: Liang-Wang syndrome (OMIM:618729, 3/9)
- KCNV2: cone dystrophy with supernormal rod response (OMIM:610356, occasional)
- KDM1A: palatal anomalies-widely spaced teeth-facial dysmorphism-developmental delay syndrome (OMIM:616728, 2/3); Palatal anomalies-widely spaced teeth-facial dysmorphism-developmental delay syndrome (ORPHA:477993, frequent)
- KDM2B: neurodevelopmental disorder with congenital cardiac defects and variable renal and ocular abnormalities (OMIM:621474, 2/2)
- KDM5A (lysine demethylase 5A): El Hayek-Chahrour neurodevelopmental disorder (OMIM:620820, 2/9)
- KDM5B: intellectual developmental disorder, autosomal recessive 65 (OMIM:618109, 1/3)
- KDM5C: KDM5C-related syndromic X-linked intellectual disability (ORPHA:85279, occasional); intellectual developmental disorder, X-linked, syndromic, Claes-Jensen type (OMIM:300534, 11/29)
- KDM6A (lysine demethylase 6A): Kabuki syndrome 1 (OMIM:147920, 6/24); Kabuki syndrome (ORPHA:2322, frequent); Kabuki syndrome 2 (OMIM:300867, 15/48)
- KDM6B: neurodevelopmental disorder with coarse facies and mild distal skeletal abnormalities (OMIM:618505, 7/64)
- KIAA0586: Isolated Joubert syndrome (ORPHA:475, occasional)
- KIAA0753: Joubert syndrome 38 (OMIM:619476, 1/2); Isolated Joubert syndrome (ORPHA:475, occasional)
- KIDINS220 (kinase D interacting substrate 220): spastic paraplegia, intellectual disability, nystagmus, and obesity (OMIM:617296, 2/3)
- KIF14: microcephaly 20, primary, autosomal recessive (OMIM:617914, 4/6)
- KIF15: 21q22.11q22.12 microdeletion syndrome (ORPHA:261323, occasional)
- KIF21A: Congenital fibrosis of extraocular muscles (ORPHA:45358, very frequent)
- KIF22: Spondyloepimetaphyseal dysplasia with joint laxity, leptodactylic type (ORPHA:93360, occasional)
- KIF7: acrocallosal syndrome (OMIM:200990, occasional)
- KLF13: chromosome 15q13.3 microdeletion syndrome (OMIM:612001, 3/19)
- KLHL20: neurodevelopmental disorder with early-onset seizures, facial dysmorphism, and behavioral abnormalities (OMIM:621390, 4/13)
- KMT2A: Wiedemann-Steiner syndrome (OMIM:605130, 2/5)
- KMT2B: dystonia 28, childhood-onset (OMIM:617284, 1/6); Dystonia 28 (ORPHA:589618, very rare); intellectual developmental disorder, autosomal dominant 68 (OMIM:619934, 1/9)
- KMT2D: Kabuki syndrome 1 (OMIM:147920, 6/24); Kabuki syndrome (ORPHA:2322, frequent)
- KRAS: cardiofaciocutaneous syndrome 1 (OMIM:115150, 9/19); oculoectodermal syndrome (OMIM:600268); Noonan syndrome (ORPHA:648, frequent); 3 more
- KRT10 (keratin 10): congenital reticular ichthyosiform erythroderma (OMIM:609165, 3/6)
- KRT25: Woolly hair (ORPHA:170, occasional)
- KRT71: Woolly hair (ORPHA:170, occasional)
- KRT74: Woolly hair (ORPHA:170, occasional)
- L1CAM: X-linked complicated corpus callosum dysgenesis (OMIM:304100, 1/2); Hydrocephalus with stenosis of the aqueduct of Sylvius (ORPHA:2182, occasional); MASA syndrome (OMIM:303350)
- L2HGDH: L-2-hydroxyglutaric aciduria (OMIM:236792)
- LAMA1: ataxia - intellectual disability - oculomotor apraxia - cerebellar cysts syndrome (OMIM:615960); Ataxia-intellectual disability-oculomotor apraxia-cerebellar cysts syndrome (ORPHA:370022, frequent)
- LAMB2: LAMB2-related infantile-onset nephrotic syndrome (OMIM:614199, 1/4)
- LARGE1: Muscle-eye-brain disease (ORPHA:588, very frequent); Congenital muscular dystrophy with intellectual disability (ORPHA:370968, occasional)
- LARP7: microcephalic primordial dwarfism, Alazami type (OMIM:615071, 4/9); Alazami syndrome (ORPHA:319671, occasional)
- LARS2 (leucyl-tRNA synthetase 2, mitochondrial): Perrault syndrome 4 (OMIM:615300, 1/17)
- LBR: Pelger-Huet anomaly (OMIM:169400, 1/1)
- LETM1: Wolf-Hirschhorn syndrome (OMIM:194190, frequent); Wolf-Hirschhorn syndrome (ORPHA:280, occasional)
- LGI1: Early infantile developmental and epileptic encephalopathy (ORPHA:1934, very rare)
- LGI4: arthrogryposis multiplex congenita 1, neurogenic, with myelin defect (OMIM:617468, 1/1)
- LIMK1: Williams syndrome (ORPHA:904, frequent)
- LIPH (lipase H): Woolly hair (ORPHA:170, occasional)
- LMX1B: 9q33.3q34.11 microdeletion syndrome (ORPHA:495818, frequent)
- LONP1 (lon peptidase 1, mitochondrial): CODAS syndrome (ORPHA:1458, occasional)
- LPAR6: Woolly hair (ORPHA:170, occasional)
- LRIT3: congenital stationary night blindness 1F (OMIM:615058, 1/2)
- LRP5: Retinopathy of prematurity (ORPHA:90050, occasional)
- LRPPRC: congenital lactic acidosis, Saguenay-Lac-Saint-Jean type (OMIM:220111)
- LRRC32: cleft palate, proliferative retinopathy, and developmental delay (OMIM:619074, 1/3)
- LRRC7: autosomal dominant intellectual developmental disorder 77 (OMIM:621415, 1/1)
- LSM7: leukodystrophy and cerebellar atrophy (OMIM:621191, 1/1)
- LUZP1: 1p36 deletion syndrome (ORPHA:1606, frequent)
- LYST: Chédiak-Higashi syndrome (ORPHA:167, occasional); Chediak-Higashi syndrome (OMIM:214500)
- LZTFL1: Bardet-Biedl syndrome (ORPHA:110, occasional)
- LZTR1: Noonan syndrome 2 (OMIM:605275, 1/7); Noonan syndrome (ORPHA:648, frequent)
- MAB21L1 (mab-21 like 1): Cerebello-oculo-facio-genital syndrome (ORPHA:495875, frequent); cerebellar, ocular, craniofacial, and genital syndrome (OMIM:618479, 1/1)
- MAB21L2: colobomatous microphthalmia-rhizomelic dysplasia syndrome (OMIM:615877, 2/6)
- MACF1: lissencephaly 9 with complex brainstem malformation (OMIM:618325, 3/5); Posterior-predominant lissencephaly-broad flat pons and medulla-midline crossing defects syndrome (ORPHA:572013, frequent)
- MAD2L2: Fanconi anemia (ORPHA:84, occasional)
- MADD: deeah syndrome (OMIM:619004, 2/14)
- MAFB: Duane retraction syndrome (ORPHA:233, very frequent)
- MAGEL2: Prader-Willi syndrome (OMIM:176270); Schaaf-Yang syndrome (ORPHA:398069, frequent); Prader-Willi syndrome due to maternal uniparental disomy of chromosome 15 (ORPHA:98754, frequent); 2 more
- MAN1B1: Rafiq syndrome (OMIM:614202, 5/12)
- MAN2B1: Alpha-mannosidosis, infantile form (ORPHA:309282, frequent)
- MAN2B2: Congenital disorder of glycosylation, type 1EE (OMIM:621140, 1/1)
- MAP2K1: cardiofaciocutaneous syndrome 1 (OMIM:115150, 9/19); Cardiofaciocutaneous syndrome (ORPHA:1340, frequent)
- MAP2K2: cardiofaciocutaneous syndrome 4 (OMIM:615280, 1/1); cardiofaciocutaneous syndrome 1 (OMIM:115150, 9/19); Cardiofaciocutaneous syndrome (ORPHA:1340, frequent)
- MAP3K7: cardiospondylocarpofacial syndrome (OMIM:157800, 3/6)
- MAPRE2 (microtubule associated protein RP/EB family member 2): skin creases, congenital symmetric circumferential, 2 (OMIM:616734, 1/4)
- MARK2: autosomal dominant intellectual developmental disorder 76 (OMIM:621285, 3/28)
- MAU2: Cornelia de Lange syndrome 7 (OMIM:621570, 2/15); Cornelia de Lange syndrome (ORPHA:199, occasional)
- MC1R: oculocutaneous albinism type 2 (OMIM:203200)
- MCM3AP: peripheral neuropathy, autosomal recessive, with or without impaired intellectual development (OMIM:618124, 4/13)
- MCOLN1: Mucolipidosis type IV (ORPHA:578, very frequent); mucolipidosis type IV (OMIM:252650)
- MCTP2: Distal deletion 15q syndrome (ORPHA:1596, frequent)
- MDGA2: developmental and epileptic encephalopathy 122 (OMIM:621608, 6/8)
- MDH2: developmental and epileptic encephalopathy, 51 (OMIM:617339, 2/3)
- MED11: neurodegeneration with developmental delay, early respiratory failure, myoclonic seizures, and brain abnormalities (OMIM:620327, 1/5)
- MED12: FG syndrome type 1 (ORPHA:93932, frequent); FG syndrome 1 (OMIM:305450); blepharophimosis - intellectual disability syndrome, MKB type (OMIM:300895, 3/5)
- MED12L: Nizon-Isidor syndrome (OMIM:618872, 1/7)
- MED13L: cardiac anomalies - developmental delay - facial dysmorphism syndrome (OMIM:616789)
- MED16: Guillouet-Gordon syndrome (OMIM:621220, 3/7)
- MED25: Basel-Vanagaite-Smirin-Yosef syndrome (ORPHA:464738, occasional); congenital cataract-microcephaly-nevus flammeus simplex-severe intellectual disability syndrome (OMIM:616449, 1/6)
- MEF2C: 5q14.3 microdeletion syndrome (ORPHA:228384, occasional)
- MEGF8: Carpenter syndrome (ORPHA:65759, frequent)
- METTL27: Williams syndrome (ORPHA:904, frequent)
